microRNA set: SYN3
Species: Homo sapiens
Database: miEAA, miRTarBase mature

microRNAs (2):
- hsa-miR-186-3p
- hsa-miR-6807-5p
